microRNA set: NONMMUG008734
Species: Mus musculus
Database: miEAA, NPInter mature

microRNAs (13):
mmu-miR-106a-5p mmu-miR-106b-5p mmu-miR-1224-5p mmu-miR-17-5p mmu-miR-291a-3p mmu-miR-294-3p mmu-miR-295-3p mmu-miR-302b-3p mmu-miR-302c-3p mmu-miR-302d-3p mmu-miR-6383 mmu-miR-7003-5p mmu-miR-93-5p
